GO term: positive regulation of phosphate metabolic process
Species: Saccharomyces cerevisiae S288C
Database: Gene Ontology annotations
Description: Any process that activates or increases the frequency, rate or extent of the chemical reactions and pathways involving phosphates.
Identifier: GO:0045937
Synonyms: positive regulation of phosphate metabolism; up regulation of phosphate metabolic process; up-regulation of phosphate metabolic process; upregulation of phosphate metabolic process
Parent terms: is a positive regulation of metabolic process
Regulates: positively regulates phosphate-containing compound metabolic process
Child terms with annotated genes: positive regulation of phosphorylation (13)
Aspect: biological process
Evidence codes: IGI genetic interaction

Genes annotated directly (2):
- PHO2 (Pho2p): involved in, IGI with PHO3 PMID:3915785
- PHO4 (phosphate-sensing transcription factor PHO4): involved in, IGI with PHO3 PMID:3915785

Further genes annotated to more specific terms (13):
CDC11, SLI15, RPP1B, GCN20, RPS10A, VAC14, MOB2, GCN1, STE5, CDC12, DBF4, RPS10B, SSP2
